Crocosphaera subtropica ATCC 51142: curated Gene Ontology annotations
Source: UniProt-GOA
Evidence codes: ISS sequence or structural similarity; ND no data

biological_process (biological process, GO:0008150)
- cphA (Cyanophycin synthetase): involved in, ND

cellular_component (cellular component, GO:0005575)
- cphA: is active in, ND

plasma membrane-derived thylakoid membrane (cellular component, GO:0031676)
- psbO (Photosystem II extrinsic protein O): located in, ISS
